Organism: Homo sapiens
Source: Rat Genome Database disease ontology annotations
Evidence codes: IAGP association of genotype and phenotype

Genes annotated directly (2):
- MAN2C1 (mannosidase alpha class 2C member 1): IAGP from ClinVar
- NHLH2 (nescient helix-loop-helix 2): IAGP from OMIM; IAGP from ClinVar PMID:25741868

Disease: Hypogonadotropic Hypogonadism 27 without Anosmia
A hypogonadotropic hypogonadism characterized by lack of pubertal development associated with onset of obesity in early adolescence. Caused by homozygous mutation in the NHLH2 gene on chromosome 1p31.
Identifier: DOID:9006791
Synonyms: HH27
Parent terms: is a hypogonadotropic hypogonadism
